# Inorganic Anion Transport (GO:0015698)

Organism: Homo sapiens
Source: Enrichr library GO Biological Process 2026
Set type: genes annotated to a Gene Ontology biological process
Resource: http://www.geneontology.org/

Genes (58):
ANO1 BEST1 BSND CLCN1 CLCN2 CLCN4 CLCN5 CLCN6 CLCNKA CLCNKB CLIC1 CLIC2 CLIC3 CLIC4 CLIC5 DCD ENPP1 ENPP3 FXYD1 FXYD3 GLRA1 P2RX5 PACC1 SLC11A1 SLC12A1
SLC12A2 SLC12A3 SLC12A4 SLC12A5 SLC12A6 SLC12A7 SLC17A1 SLC17A3 SLC17A6 SLC17A7 SLC25A10 SLC25A14 SLC25A30 SLC26A1 SLC26A4 SLC26A5 SLC26A6 SLC26A7 SLC26A8 SLC26A9 SLC34A1 SLC34A2 SLC34A3 SLC4A1 SLC4A10
SLC4A11 SLC5A5 SLC5A8 SLC61A1 SLC6A1 TTYH1 TTYH3 XPR1
